# dof45 binding targets (part 1 of 3)

Organism: Arabidopsis thaliana
Source: Plant Cistrome DAP-seq (O'Malley et al. 2016)
Assay: DAP-seq on native, methylated leaf genomic DNA
Peaks: 24304
Target rule: peak summit from 1,000 bp upstream to 200 bp downstream of the gene start

Genes with a peak near their start (8242):
J8, AT5G05650, AT5G65260, AT5G63063, AT3G02530, AT1G50380, AT1G04430, AT4G34630, AT1G05340, PAB5, AT1G05540, LBD10, AT1G64142, AT5G06330, SHA, BGLU16, CAMBP25, SOS3, AT1G59630, AT3G52610, AT3G18450, GRI, AT2G38970, AT5G40700, AT1G50470,
AT5G15950, IAMT1, PTR6, AT1G20735, AT3G01660, AT2G18570, ENODL4, GSL04, RKL1, AT3G25590, AT2G47250, AT3G13910, AT2G47720, AT2G10537, AT5G56480, AT1G80510, AT2G26270, AT3G12350, AT4G38790, PLR1, AT4G14096, AT2G45434, EMB1290, ACR1, PAL4,
AT4G08593, AT1G26761, AGL66, AT5G40860, CRF4, AT4G18000, AT1G18470, ILR1, AT5G51800, WRKY2, AT1G70380, AT2G24410, AT5G56050, AT1G23050, AT5G61330, AT4G11560, AT1G47900, AT3G48745, AT1G55530, AT1G73620, ANX1, AGL55, VPS15, AT5G41140, ATE2F2,
GRX480, AT2G47500, RIN2, MIR173, AT4G09500, AT3G04860, IAA9, AT1G78940, AT2G42190, UBP13, DSS1(V), AT4G16770, MIR167a, PDLP7, SEP3, AT2G29860, CYP705A25, AT2G20625, FEI1, RLK4, AT1G55840, AT4G16140, AT4G18110, AT3G50020, RPL12-B,
PATL1, AT4G32950, AT5G66658, AT2G41170, GLIP7, AT2G32580, UNE12, AT2G26600, AT5G37480, PFK5, GLR2.2, AT1G35150, AT2G36520, AT4G12360, SSN2, AT3G17080, AT5G28090, BCAT7, PPC1, AIL7, RIN4, CNGC14, PHT1;5, AT4G10480, AT5G02580,
MED19A, MAPKKK7, AT2G06020, AT4G39600, GLIP6, AT1G51340, AT3G58290, AT2G38150, AT1G11860, AT5G42146, AT1G20180, UNE6, AT3G46700, AT2G35540, AIP2, AT1G22810, TFIIB, AT1G28395, BZIP27, AT2G47710, AT2G30690, AT5G41765, AT3G18773, AT5G25590, AT2G17140,
GALT1, AGL33, SDP6, PPH, MEE5, AT3G29050, AT5G25410, AT4G09930, SHW1, AT1G71870, AT5G37474, AT3G58800, CKA3, GSTF8, PRA1.A2, AT2G12461, AT5G65445, AT4G34750, AT2G05050, AT5G45720, ATL4, ANNAT4, AT1G04040, AT5G57040, ACD2,
AT5G07590, AT1G74150, AT3G09010, XIF, AT2G41233, RUXF, AT1G67530, DPA4, AT2G47280, HMGB6, MYB11, AT2G42040, AT5G24355, GT2, ACS11, AT2G26440, BGAL9, RAB8, ELF3, AT1G47340, MIR169i, AT1G77160, AT1G07300, AT5G65600, ABCG9,
LST8-2, AT5G22608, AT4G18975, CPK29, AT2G22790, PDF1.2c, AGO3, ECT9, GF14 PHI, VIM2, BGAL3, AT5G46560, MAC3B, AT4G39820, SZF1, AT3G44160, AT4G05060, XND1, AGO10, AT2G37150, ABCI9, AT5G19950, AT4G23720, AT3G03770, AT5G10820,
AT5G28237, SCAR2, AT1G73130, AT5G10278, MIR159a, AT5G47510, TRM5, ASE2, AT5G52660, AT1G09575, AT2G15440, AT3G11405, AT1G18382, AT5G21970, AT5G26710, AT1G21140, UBC30, AT1G78250, SGS3, PUP5, AT5G56369, AT4G11690, AT4G31250, GSTU27, BBX8,
AT4G39750, AT2G36632, RHA3B, AT4G08640, PMD2, AT5G53740, GRF5, NAC6, MIR393b, PLL4, PIF3, AT1G01840, RHA2B, AT1G23440, UBQ3, AT3G48390, TRM9, AT1G72490, SNC4, cdc2cAt, GXMT1, AT4G32330, AT1G50830, AT4G15680, AT5G03580,
RD26, TT5, SDH4, CIPK1, AT1G15740, AT3G52260, AT5G50780, ATCHX8, HAM4, AT3G61610, INVH, STT3A, AP3, AT1G11380, AT4G03420, AT5G48465, GolS5, AT1G76590, AT5G67340, AT3G01060, AT2G43340, CRY2, scpl3, AT3G51290, ENODL9,
AT1G70040, RING1B, AT1G15650, AT2G19320, MST1, MYB73, AT2G46787, HKT1, AT5G24735, CDKD1;1, AT2G44000, CRR2, SDT, XTH14, AT3G25470, GLR3.4, GONST4, CCR1, AT1G60610, AT3G03270, AT5G65250, PERK15, HGO, AT2G31862, FRS4,
AT1G51610, AT1G12805, AT5G62860, AT1G67660, AGL12, AT1G72950, AT3G59320, AT4G27660, AT4G35070, ERF9, AT3G13180, AT1G54310, AUG3, SIGC, LCR54, scpl41, AT2G47570, UBC22, MSP2, BS14A, AT3G66652, AT3G22260, AT3G01310, AT2G46380, LCR49,
AT5G57330, AT1G01710, CYS2, AT3G30222, AT5G46710, NTMC2T6.2, AT3G15578, AT1G19880, SK42, STN8, AT3G29680, GA3, AT4G39170, AT5G50120, GPAT3, EDA9, AT5G44565, AT5G55100, RABG3B, RPS28, AT2G15830, AT4G00980, AT3G44780, AT2G38900, ATRZ-1A,
AT1G47670, CKB4, AT3G25577, CPK5, BBD1, AT3G44171, AT5G18260, AT3G15420, AT3G06090, AT4G03285, GID1C, IDH-IV, scpl1, EXPB6, AT3G07720, LSP1, AT5G01720, AT3G11690, AT5G22090, DHDPS1, CSY2, HB21, ASHH1, AT5G55560, BGLU2,
AGC2-1, PUM9, AT1G48200, AT3G51990, PMI15, DRM1, AT2G20740, AT4G10550, AT2G24330, NdhL, AT3G10190, IRE1A, GRXC1, AT2G29300, AT5G05985, AT4G27885, AT4G03600, AT2G34670, NF-YA9, AT3G17500, LAG1, AT5G23390, RGLG2, AT5G03560, AT1G63105,
AT3G16070, PPa2, AT4G16460, FRA8, AT5G09390, MYB1, RCY1, AT3G20200, AT3G58020, AT4G25030, AT3G18640, AT2G37290, PAO4, AT5G26330, AT2G01275, REV7, CNGC8, AT5G05310, MIR395b, AT4G13710, RGLG1, AT5G23400, AT5G39410, AT3G62960, AT4G29490,
RBL14, ML2, AT4G28430, XTH28, GID1B, AT1G56385, AT3G23930, AT1G32470, AT3G22970, IRT2, NTF2B, AT1G22060, AT1G19170, AT2G44290, AT3G02120, AT3G56590, NRPD7, EOL2, AT3G22940, DOF6, EML2, AT1G05550, AT5G61120, AT2G16881, AT4G20430,
AT1G34047, AT2G34585, AT1G22440, AT1G15770, EMB1080, PUB22, GATL2, AT1G30016, AT3G61700, ARLA1C, AT5G16285, AT5G50090, AT2G37130, ECP63, AT5G47730, AT3G02710, SBT4.12, AT5G07260, AT5G06380, NAK, PGA4, AT1G72416, AT5G08770, XPB2, AT1G55525,
AT1G18720, AT1G69520, SUVR5, AT4G38810, MSI1, PATL2, AAE13, AT3G18230, AT1G21420, AT3G23390, AT4G15640, AT3G29130, AT1G22420, AT5G48490, AT1G75070, AT1G02040, SERK5, APRL4, AER, AT3G26370, AT5G51560, SCL3, AT4G39190, TPK1, PEN1,
AT5G27020, AT5G44350, AT5G56260, AT5G24165, FPS1, GT72B1, AT3G62040, AT1G50110, ATLP-1, AT5G52750, AT1G32090, AT4G17765, MEE32, HB-2, RVE2, RABA4a, AT2G34040, AT2G20110, AT4G12100, AT1G73610, AT3G23300, AAE18, AT4G38870, ATL3, AT5G01890,
AT2G02400, RPN10, AT5G01170, AT2G24470, AT4G37830, AT2G05920, AT2G25605, AT4G16610, MBR1, MBD13, WRKY27, AT1G63110, AT4G33230, AT5G38760, AT3G16970, AAE12, HDG8, AT5G47790, AT3G62050, AT2G02870, PK1B, ABCG11, GATL4, WOX4, AT2G20597,
HDG9, AT1G08165, AT4G12830, CBF1, AT1G20970, RRS1, CB5-E, AT3G57990, AT2G05910, AT1G48970, AT2G15980, MYB100, AT1G07160, XTH21, AT2G20613, PYE, AT4G31290, AT2G18530, AT2G43730, ARLA1B, PGP10, AT3G57450, AT5G16040, AT4G19191, AT1G76620,
LHT2, G-TMT, CAM8, GEX2, AT3G44800, PYK10, BSK6, ADK2, OBP1, AT5G59540, GRF6, NAC064, AT3G25795, AT3G13500, AT5G22310, AT2G24696, AT2G43945, MIR822, ICK6, WAVE5, EXO84B, AT3G14430, ATTPPA, AT4G39760, AT3G04855,
PAP13, LINC1, AT5G14500, HAM1, AT4G18570, AT3G07890, AT2G46200, RPL, AT2G18890, AT4G31240, AT5G46150, AT1G17340, AT4G12840, AT5G59960, AT4G11320, AT3G17340, AT1G67310, TPPE, AT1G02360, TSM1, AT1G34420, SAG13, AT5G28400, AT1G75970, NF-YB11,
ATPK7, SHM7, AT1G14710, NFU1, AT2G03822, GH9C3, SAP130a, AT1G27040, NF-YA2, AT3G42660, AT5G64600, AT1G72570, AT5G15940, AT2G18162, AT1G53370, TPS2, U2.2, HB40, EMB3011, CHI, AT3G21945, XBAT34, AT5G36300, AT2G14045, MYB99,
CEN2, AT2G48060, AT1G29640, AT3G18050, DPE1, RALFL13, AT1G15090, AT4G26365, P4H13, AT2G22520, AT3G02700, PIP5K9, AT2G22460, AT1G16570, AT2G34910, MOL1, AT5G22550, AT5G53800, AT1G74510, AT4G04630, ZIFL2, AT1G05577, GolS4, SAM1, CPUORF7,
AT3G04330, AT1G62170, AT1G74545, AT2G26730, MIR418, AT3G05525, AT2G23040, WRKY65, AT1G35255, AT4G26950, AT1G36732, MP, AT2G14270, AT4G28940, NF-YC3, AT5G01200, TY1, ATG18G, NRPD1A, AT3G01710, LOG4, DMT2, AT1G10455, AT5G65300, MES15,
AT4G10360, AT2G32240, MES16, AT4G37483, MAF1, AT5G01390, FNR2, DGS1, COL9, AT1G45332, AT5G38210, AT1G79420, AT4G28780, AT2G04070, CID12, IAA16, AT1G05330, ICE1, UMAMIT31, MPK17, AT3G45430, AT1G71810, SDN2, GSL1, AT2G18876,
AT2G05645, AT1G15420, AT1G71110, AT1G33910, LCR33, NIP4;1, AT2G41620, AT5G64710, AT3G22870, AT4G35360, AT5G17960, AT3G25030, AT3G45252, AT3G57590, NAC012, AT4G07950, AT5G58110, SYD, AT5G42570, MEF21, CPK1, GLR2.3, AT1G35625, bZIP52, HL,
AT1G33607, AT4G17620, MEE21, AT5G48980, AT1G58410, AT4G14740, SDG14, NCED3, AT2G43160, CDPMEK, AT1G79260, AT5G03390, PTAC18, SULTR1;3, AT5G66070, PRK5, AT5G48360, AT3G60700, ATMAK3, AT1G74630, AT3G63020, AT4G37250, AT3G19540, AT5G28642, CRK1,
TBL39, AT3G61950, OXS2, PIF7, AT1G06925, AT3G45390, AT1G14470, AT4G28440, AT1G31772, AT3G26700, MYB19, AT3G13525, TKI1, AT3G48210, AT2G34320, WOX2, STM, TSA1, AT5G16286, AT5G02435, FLA17, AT5G09461, AT5G37490, LUP1, AT4G39040,
AT5G11970, AT5G35695, QC, AT5G27650, AT1G72120, CBSX6, AT5G38070, PAP17, RAP2.2, AT3G11880, AT3G50120, AT1G20940, ZIP6, AT1G53290, CYP81D5, AT1G62420, AT4G27890, AT4G26880, ABA4, AT1G17230, WIN2, AT2G22900, AT3G55350, TAO1, KUF1,
AT5G41612, AT1G55928, FUT8, AT1G71300, SAC51, AT4G14301, AT5G52840, NAC085, PUM19, AT1G26180, ADR1, AT4G01985, scpl20, AT3G50550, AT4G00160, AT5G65660, GAE5, MIR417, AT2G40570, VPS60.1, KT1, AT3G25597, AT2G44600, VIP4, AT1G30282,
PHIP1, ENGase85B, KNAT7, LYM1, AT3G09360, AT4G27415, AT5G46200, AT5G26630, AT2G43120, TOC120, AGO9, AT4G01865, BZS1, AT5G06480, AT2G28430, AT3G58640, AT2G19290, AT5G47150, STP6, DVL21, LUL3, AT4G24175, AT1G15885, AT3G56230, PLA-I{gamma}1,
OEP16-1, AT5G59055, AT4G22513, AT3G49115, APO1, AT1G20640, AT4G15061, AT1G29160, AT5G48130, AT1G61310, AT5G56745, AT1G61920, CYP88A3, AT2G39710, CSLA10, AT3G06890, AT1G28306, AT1G50691, MYB3, EXPB3, SR1, AT5G49370, AT2G16980, HCA2, PYL13,
AT1G52315, AT3G54150, RBL2, PDLP1, NST1, ATX1, AT5G41450, AT1G78030, AT5G38010, AT1G53366, CYP71B19, AT1G36320, FOA1, AT2G18938, AT3G45160, AT2G01220, AT5G44306, AT2G28590, AT2G30984, AT2G26390, RIP1, AT3G17120, TOE2, VLN2, AT2G14810,
EXO70D1, MIR395d, OVA2, AT3G12730, PP2C52, AT5G56810, AT1G70970, AT4G26620, AT5G45020, AT5G38690, MYB37, SECA2, CYCP3;2, AT1G29820, AT1G75490, AT1G17744, AT2G03250, AT1G58420, AT1G14430, AT1G75890, CIPK23, AT2G02900, LACS9, BAS1, IAA2,
AT2G22660, AT3G25970, ATK2, LBO1, AT3G46110, AT5G03330, ATC, CZF1, TRIP-1, AT1G07220, ERF3, MIR166a, SIG4, AT1G07470, SEP4, AT4G16850, AT2G45161, HAT14, AT5G02550, CYP72A14, AT1G60970, AUG2, UGT73D1, PGL4, WAVH2,
BZO2H1, AT5G19710, AT4G26701, AT5G15700, AT5G40980, AT1G72340, ITN1, AT4G17810, MYB5, AT1G06060, AT1G12050, PDE345, AT2G15240, PYRB, DFC, AT3G46730, AT5G03640, GSTL3, AT4G39753, AT5G18403, MEE11, ORP4C, PLA-I{beta]2, AT1G17145, DRP4C,
AT5G17980, AT5G25265, AT1G31430, AGB1, CPK6, LUH, AGP9, VIP3, AT5G52965, AT3G50390, MIF1, TYRDC, ACLA-3, TRB3, AT2G30460, GAE6, AT4G33110, PAP28, OTP43, AT3G49150, AT5G16567, AT1G78010, AST56, AT2G17320, KLCR2,
AT3G10040, AT3G12180, KUP6, AT5G25475, AT1G08315, AT4G22212, AT3G25700, AT1G03743, AT3G25014, SNOR37-2, AT4G06536, MIR776, AT1G71020, AT2G14206, MAC3A, AT1G48530, UMAMIT20, AT1G43810, MOD1, AT1G53120, PHP, AT1G48730, AT1G28400, AT1G18280, TRM13,
ATHB13, LOG5, AT4G24030, CYP94C1, WRKY47, AT3G15670, SK 11, AT1G73900, AT5G50900, PP2AA2, SCRL20, FBP, HAT2, RPL18AA, AT5G16420, AT4G19590, AT4G03230, AT1G05450, AT4G17660, AT4G23050, AT1G60230, FAF2, EBP, AT5G06700, AT3G27420,
GNA1, ASG5, CRF2, AT3G51075, bZIP1, AT2G23440, AT3G19030, AT2G41890, AT5G49015, NTRB, NF-YA3, AT3G01960, AT5G48657, AT5G48640, AT4G19250, TLP1, PUP6, AT5G18840, AT5G18400, PUX3, GCP2, AT4G34220, NPX1, AT2G24140, HSL2,
AT1G67360, VPS35C, AT4G17350, AT4G09880, AT5G38160, AGL80, AT3G19550, UBQ1, MIR837, AT3G22104, AT4G11680, AT3G49930, AT2G47960, AT1G32460, AT5G42640, AT4G00960, AT2G26790, AT1G49580, AT1G28030, AT3G17261, AT1G69587, AT5G37790, THY-1, AT3G58730, PUM11,
AT5G41060, LpxB, AT1G20210, AGL24, AT4G22440, AT1G55690, AT59, AT4G18690, AT4G36840, TLP10, AT1G69660, AT2G17723, YUC1, CRC, AT5G64395, AT4G20040, AT5G09310, NUDX25, ZIP1, AT3G53690, AT2G25530, AT2G04050, AT2G16050, TTL, AT5G43490,
KNAT3, AT3G47150, AT1G29660, AT2G20690, AOX2, ADS1, AT1G66610, EXO70E1, AT1G11090, AT4G39240, AT1G19000, AT5G38510, AT3G52510, AT5G64150, AT1G36940, AT5G63500, DREB2A, AT2G32315, MYB86, GGT1, TMT1, PUP19, AT5G48970, CP1, NADP-ME4,
MSL4, CRK27, AT3G25200, AT2G47310, AT3G45851, IDH-VI, AT5G20045, AT4G19180, ATMND1, AT4G35850, AT1G45165, AT3G25610, AT1G03560, AT4G38781, AT2G24380, AT5G43535, MIR399c, AT5G04267, AT5G56560, ENDO5, AT3G49800, AT3G18957, AT2G46455, AT5G08660, AT3G43230,
ATG18D, MYB59, AT3G05725, UBC6, AT1G70985, AT4G39235, KT5, ACA6, OFP5, AT3G41761, GRP16, WRKY18, AT1G09645, DWF4, AT2G35810, ECT2, WRKY62, LCR42, AT2G43371, AT1G05925, U3B, AT1G17960, CNGC1, AT1G08940, AT4G29735,
AT1G06340, CYP711A1, AT2G28410, LSH1, AT5G28690, SUR1, NUDX27, J2, PSI-P, AT2G44090, TIC110, AT5G65490, AT1G67350, AT5G09850, HTA6, CHIA, AT3G50505, AT1G26590, AT4G38780, APL4, AT1G56418, AT4G22430, AT1G18460, SVB, RTNLB3,
AT1G12000, AT3G59210, AT5G65005, IDD14, AT3G05155, AT3G24210, RHS19, AT3G44830, AT5G40960, AT5G40640, AT1G48830, SUN2, AT4G15165, AT5G44080, ACR11, APG2, UBP16, AT1G06840, AT1G62305, CYP710A3, AT3G48185, IBR5, AT3G05540, UFO, AT1G80630,
AT3G13680, AT5G57010, AT3G19055, AT2G22795, AT2G14690, AT5G50000, AT4G17440, AT5G06570, AT3G47570, AT2G28710, BGLU7, AT1G15330, CP5, AT3G59450, AT3G07120, AT2G42370, AT2G16019, AT5G14090, FMO GS-OX5, AT2G40390, WIP1, AT1G67190, AT5G21030, AT1G21800, AT4G34560,
C/VIF1, WRKY66, PME38, AT5G27930, AT2G20320, AT2G25320, AT4G03566, FAF1, CKX7, AT5G23910, AL7, AT3G28155, TIFY8, DUF2, NRPB12, AT1G65370, AT3G59230, AT2G13840, AT5G35735, AT4G31030, AT4G22720, AT4G16695, AT3G10990, SYN2, CP29,
ENODL3, GLTP3, ALB3, AT3G28620, AT5G06470, AT5G38155, BRG2, GRP9, AT1G33680, AT5G17080, AT4G02620, OFP1, UMAMIT23, CIL, AT4G25980, NADP-ME2, AT5G12910, AT1G09250, AT3G26935, AT4G19450, AT5G63180, AT1G10095, AT5G12460, GulLO6, CYP714A2,
AT5G15870, ABCC12, AT3G19500, CYCA2;4, AT3G53310, MGH3, AT5G52547, RALFL33, ZFN3, COP1, SDG11, AT1G76270, VAT1, AT3G49725, PS1, FIB2, AT1G16635, AT5G47610, AT4G30470, BRIZ1, AFP2, ST2B, AT3G14730, MIR831, AT2G38510,
AT1G72700, UBP20, OXP1, AT1G70200, CLE18, AT5G23850, SLY1, AT1G72240, AT4G16105, AT1G72860, AT5G41800, MYB62, CCH, MES3, AT5G05100, GMII, AT2G37870, AT5G09720, ARO1, AT5G26300, AT1G65780, WIH3, AT1G42700, CLL2, AT1G62840,
AT2G16200, AT4G22160, AT3G59300, GPX2, SWEET1, AT5G59770, AT5G15254, ATG18H, AT4G15690, AT5G56440, HEME2, AT3G07620, AT1G12380, WNK3, EIL1, AT5G54720, AT1G12190, TADA, UMAMIT21, ATRX, AT1G15370, AT4G13650, KAC1, AT4G21366, TH9,
RALFL3, AT3G26561, UGT76E1, AT3G59620, AT3G29270, AT1G49610, WRKY51, TASIR-ARF, AT2G24370, ABCD1, HMG2, AT1G73350, mSFC1, AT1G77500, AT1G23460, AT1G11970, SHB, AT5G57710, CKX6, AT3G43490, RPS2, AT1G19600, AT4G37240, AT2G25830, AT5G05840,
PRR9, NAC075, RTFL17, AT3G58210, CH1, PTAC14, AT2G34186, GA2OX4, AT1G70030, AT3G48298, AT2G34400, AT5G26800, MIR391, AT1G65210, AT5G11870, IAA15, POL, AT2G29260, AT3G51500, AT5G41920, AT5G04460, KIN11, AT5G56530, AT5G17570, AT4G33900,
AT1G80620, AT4G13030, FRB1, PLP3a, AT2G36500, AT1G29560, IMPA-5, ANL2, LSM1B, RABA4B, AT5G56365, DUR, AT5G64220, MEE62, AT4G23930, AT1G09040, AT4G30620, AT2G37520, UAP56a, AT2G24880, GLL22, HAT3, ACHT5, PGDH, AT5G35960,
AT1G53039, NdhS, AT2G44300, AT1G03457, AT5G61890, AAE17, CYP709B1, AT1G32980, TBL36, FTSH1, UCC2, GLU1, AT5G24010, SK6, AT1G12810, AT2G26860, RAD9, AT3G48131, RCK, AT5G23380, AT1G55820, AT4G00893, AT4G15840, AT1G28007, SVL3,
AT3G46800, ACR4, AT4G28100, EIN3, AT1G65050, SDF2, AT1G61550, PGR7, AT1G55200, AT5G10580, AT5G62800, AT3G21140, AT3G07185, GRP2, AT3G25233, UGT72E2, AT1G07650, DEG12, AT1G62030, AT1G24310, UGT76B1, AT4G35150, AT5G45740, MIR169n, CHX10,
AT5G47060, AT2G38830, PP2-B14, AT1G54820, AT4G19150, HSP70, NAC014, AT4G04315, AT5G01030, AT5G57860, MES6, AT3G49450, AtMT4b, MIR160c, AT1G70120, AT3G17410, MIR399a, AT5G64342, AT5G61100, AT5G41810, AT4G18280, AT1G77780, IP5PII, AT1G61750, RTFL12,
UGT76E2, AT3G03350, AT5G22990, AT3G42160, AT3G50808, RGF7, AT1G22410, AT3G07540, AT1G23074, NAC096, PIN4, AT4G22214, AT2G31345, AT3G59610, AT4G13550, AT1G02620, AT3G16530, HVA22F, AT2G19960, GATA23, SCRL21, GUS2, TRN1, AT3G07930, WR3,
AT1G79990, SPPL3, CCOAMT, AT5G05030, MPC, NP3, AT5G39770, AT5G15110, AT5G61530, AT1G05085, AT5G58340, AT1G20690, AT2G35680, AT1G04501, AT5G53780, AT3G17270, AT5G41750, AT3G53820, AT3G18940, AT2G13690, AT2G24970, AT1G65710, AT2G38030, AT2G35733, SWEET9,
MUB1, EMB3144, LCR29, AT4G17713, AT5G57150, AT3G60210, RR18, TUBG1, AT2G30020, AT5G57580, AT1G66235, AS1, AT5G62150, HB25, AT5G42280, AT4G03115, RPT2, AT3G20490, AT1G19930, AT5G10946, AT5G38905, AT2G29790, AT4G25780, BGLU28, AT5G62620,
AT1G03440, ESC, UGP1, AHP3, UMAMIT40, MIR395f, SYP122, AT3G45555, AT5G49152, AT3G11420, AT5G62550, AT3G51070, AT1G29785, AT2G33180, AT1G47765, AHP2, AT1G15970, AT3G44220, ARI10, AT4G12140, AT5G41100, MYB81, AT5G22920, AT3G45285, AT5G57500,
AT3G43670, AT1G48210, AT2G31920, AT2G33320, iqd33, SAP5, LAG13, SQE6, AT5G56570, AT4G08690, AT5G15815, AT1G64180, BBX28, AT5G04730, COBL1, AT1G13000, HB-7, AT1G24320, AT2G19700, AT1G77810, AT1G19086, AT5G45320, RHA1A, AT5G53500, AT1G13570,
YUC9, AT4G19360, TES, AT2G15170, ARF9, TPS4, ATE1, MAP70-2, ECT5, AT4G31265, AT4G29640, MSD1, AT1G51730, AT3G57200, AT3G59290, CMPG2, AT3G02490, AT2G15345, AT4G17720, AT5G02910, BRD4, ATCSLC08, AT1G73760, AT3G31401, AT3G12290,
AT5G49260, TMT2, TET14, JAZ3, AT3G28770, LOJ, AT3G13660, AT4G23670, KAT3, BRL1, PGSIP1, AT3G16552, WRKY13, AT2G48080, BBX16, AT4G21520, MYB68, MIR169g, AT2G20650, AT1G69470, AT1G64235, AT2G21640, AT1G19430, AT5G26080, AT4G29680,
AT3G46190, G6PD4, AT3G50180, AT5G50370, AT3G21100, CYP705A21, VIT1, AT1G69250, AT4G13266, AT2G23680, AT5G45000, RLP46, IND, AT2G24950, AREB3, AT5G12236, AT3G13700, CIP1, DUF9, AT5G10700, AT1G15860, SKOR, AT1G07380, AT5G56790, CB5-C,
AT4G11160, AT5G41685, AT5G23170, NUDT17, AT4G24780, AT2G26050, TPS11, GRF3, SAL1, ACT12, AT1G67800, AT5G22730, IDD1, AT4G28300, AT2G19540, GAUT12, AT1G51820, MTM2, BAM3, AT5G54580, AT5G48175, AT4G26710, AT2G04230, CLC-C, RL5,
LCR57, WOX12, SNF7.2, AT2G40820, AT1G32360, GLU2, AGL103, AT1G58007, AT3G03940, AT5G25840, XTH8, FIO1, AT4G14320, FAD2, AT1G16650, AT5G53330, AT3G59750, AT1G79780, AT3G12620, ARF10, AT3G01572, NUDT5, AT1G47740, AT1G80120, AT3G12040,
NRT2.6, BPC2, WRKY74, LPP2, BIGYIN, JAG, AT4G26483, AT1G07200, AT2G24513, EDA18, WRKY49, AT4G09970, AT3G19100, GUS1, AT1G31780, AT2G03640, CYP81D1, AT1G09550, AT3G11402, AT3G58450, AT5G13410, AT3G29280, AT4G16550, AT4G14060, AT2G17060,
SK3, AT4G33140, AT5G65290, OBF5, AT1G69790, ECIP1, AMT1;2, GUT1, AGP31, SE, AT1G70782, APS2, PRXCA, AT2G47790, HEB1, AT3G48060, AT1G30250, AT1G11820, HDG1, AT2G27740, AT1G51020, LIP1, AT2G16020, RHB1A, AT2G17650,
bZIP70, AT5G47180, AT3G03510, CYP735A2, AT2G19650, AT5G03990, emb1427, AT3G30391, AT1G15450, AT3G26511, FRK1, AT5G48515, AT5G23610, AT4G02425, AT4G34400, AT1G16515, AT4G23390, AT4G25225, AT3G28925, AT3G16565, AT1G63720, FIP1, AT3G11490, AT4G25280, AT3G08660,
PAP1, AT5G23680, WRKY48, LPR2, AT1G20530, PES1, AT4G11521, AT2G32295, RAD51C, G6PD5, MYB58, GolS2, AT3G45190, AT5G28288, AT4G26390, AT3G24518, DRB3, CP12-1, AT2G17240, AT3G60320, AT5G64950, AT4G37510, AT5G46770, AT5G17840, AT1G06360,
D6PKL1, AT2G30890, AT2G34510, AT3G43580, AT5G17730, AT5G46160, AT3G27027, AT5G41250, AT2G07042, MIR319a, LACS3, PHYE, AT1G49990, AT1G53660, AT2G23780, AT3G47295, AT4G09360, HD2C, AT5G54067, AT5G35950, DRIP1, AT2G30050, CRR6, AT5G53240, AT3G60710,
AT4G25870, AT4G10680, AT5G59110, AT5G37960, AT1G65810, AT4G19760, MIR849, AT3G57250, AT1G28305, ABCG1, AT2G38995, AT5G24000, AT3G42728, AT3G15410, MYB3R-3, AT5G59390, DMS11, AT5G10020, AT3G24110, CLE9, BPS2, OFP8, AT3G17550, AT1G71360, AT3G60075,
AATP1, FUT5, AT3G54270, AT5G17750, MS5, TK1b, AT1G24420, AT5G22850, emb2394, AT2G37880, GAPA-2, AT5G48940, AT3G22968, AT1G52180, AT3G14880, ABCG5, CYP96A9, FAD3, MIR839, BPM1, MIR156d, AT5G14850, DDI1, NRPB1, AT4G14090,
GONST5, IBR3, AT5G49680, AT2G28870, AT3G30820, AT5G47160, TPR12, LCV2, AT3G10260, AT3G59680, MIR156a, AT3G09380, AT2G36355, AT3G46240, AT5G11020, AVA-P2, MAPKKK16, SPL10, SCPL27, AT1G28080, CYCP4;1, AT3G51870, AT2G05294, AT3G17740, AT3G56760,
XTH9, BGLU36, DDF1, AUG7, AT3G19560, AT5G51795, HISN6B, TPS10, AT3G15395, AT3G45460, AT5G49448, AT3G16820, AT4G28380, AT1G26790, AT1G63420, AT1G63205, ALE2, XIG, AT1G32670, AT1G34640, AT1G22882, AT2G34950, AT5G23280, AT3G12210, AT5G54240,
AT4G31280, MYBL2, AT1G63740, TBL35, AT5G37900, AT2G32487, GRF8, AT5G03890, AT1G74680, AT5G14150, DML1, AT1G53800, AT2G38330, AT2G18930, NTL, AT5G55670, AT2G22760, EIF2 BETA, AT4G30630, AT1G09625, AT5G49900, ANAC087, AT2G25790, GDCH, AT2G28401,
AT5G53790, AT1G04570, EMB2763, AT3G28540, INT1, PBRP, ADCL, AT5G24760, AT4G21865, ABCG10, AT1G49960, FKBP13, LPPepsilon1, LHCB2.1, KNU, NdhN, AT3G10760, CA2, emb1129, AT3G26380, MYR2, HB32, ATCHX1, IAA29, AT1G21090,
NEK2, ASD2, pBRP2, AT4G16807, EMB1444, AT3G56580, AT5G02570, AT5G40150, EXO70G1, FTSH6, AT1G77670, ORP4A, AT2G33509, RPK2, AT5G18460, CLE44, AT4G16490, NPH4, AT3G16020, emb1381, PBS1, SUVH5, PLC1, CIPK2, ERF14,
AT4G08450, AT2G28480, AT2G04440, PAP18, MPK4, AT2G05420, AT4G14020, AT1G31310, AT2G35880, MAPR2, AT3G28580, PYL4, AT1G18270, VPS28-1, TRM26, AT4G13580, AT3G48230, VOZ1, UMAMIT12, ABCB12, AT4G21500, ISU1, KING1, AT1G02020, bZIP3,
PHS2, TET12, AT1G21830, PLIM2b, RGXT1, AT1G27190, AT1G77122, AT3G07820, AT3G54500, GSTU3, AT5G07310, AT5G26620, AT5G50115, AT4G11870, AT3G27400, AT1G70185, AT5G17190, AT1G73950, AT1G02391, SNF4, AT1G43000, AT3G06545, AT3G42130, AT5G09620, AT5G22430,
AT3G59660, GT13, AT1G06170, PUM13, B120, AT1G26680, ATB' DELTA, AT2G40910, AT1G25570, AT5G39850, AT3G63003, AT4G02410, AT2G25250, AT2G31440, AT3G06145, AT2G22345, AT2G40230, AT1G03720, IAGLU, AT3G43402, AT1G04000, AT5G02700, CID8, AT5G55507, ECA2,
CVP2, NF-YB8, AT3G29075, AT4G11120, ABCB21, HMA3, AT3G52520, AT5G48385, AT1G77010, NAC097, ARF4, NADP-ME3, AT5G47970, GLX2-1, AT3G06770, AT1G68410, AT1G21327, AT1G66760, AT5G23480, KAT1, AT5G19900, AT1G11940, AT4G00560, AT2G27730, LpxD2,
AT3G52920, AT1G62660, AT5G24680, AT2G20805, LCR21, AT5G56690, NFU4, ALIS1, QWRF6, AT2G41060, AT2G02680, SOG1, B ALPHA, MYB2, AT5G56460, bZIP19, AT4G27240, AT5G03250, AT2G26511, AT1G21510, SPA4, AT5G48800, GH3.9, AT3G03070, CLE45,
PEPC1, AT4G09340, AT3G47030, PERK8, AT2G28400, AT2G14160, RUL1, ABCG23, AT1G07473, AT2G22201, AT3G45525, AT3G10180, AT3G10526, GMI1, GLX2-5, WOX14, PLP6, POLD4, AT3G58890, RNS3, AT3G11740, SWEET3, AT4G15990, GAUT14, AT2G20100,
AT4G13261, AT1G55450, AT4G23870, AT5G47800, AT1G68420, AT5G15750, AT2G39300, AT1G73110, AT3G18900, AT3G18180, AT3G15359, IDD11, AT4G21770, AT5G65100, ACBP1, AT5G15790, CO, QRT2, AT2G32730, AT3G25240, AT1G35350, GSL12, AT1G69900, MLP328, MKK3,
RALFL22, AT5G61680, AT4G01455, HEMA3, AT1G30830, CERK1, AT5G02460, AT3G16880, AT1G67880, AT3G22510, AT5G03020, XBCP3, B160, AT1G76910, AT1G35537, AT3G52740, LECRKA4.3, AT1G76280, SPS1, CCP2, NG1, AT5G56040, PAB2, AT5G49380, PMH2,
NAC080, AT1G47370, AT4G16710, AT1G54790, AT4G14403, AT2G02890, CLPS5, AT5G37840, CRU2, AT1G45170, IDH2, EMB2758, AT5G60150, AT4G37810, AT5G65320, PHT4;2, AT1G64870, HINT4, CYP51G1, UBP19, ICK3, AT4G03635, HAT1, AtHB23, AT3G49307,
TAS1C, AT5G52882, AT1G23180, AT5G52970, AT1G61000, GA3OX3, ABO5, AT5G01980, HHP1, AT3G15350, AT4G19160, VDAC2, AT4G22980, CWINV2, emb2076, AT1G44120, AT1G77580, AT2G21188, AT1G59660, HSP1, AT3G63210, AT4G32924, AT1G70390, PHT1;3, AT4G30130,
ABCB11, ADR1-L2, AT5G04980, AT5G16590, AT2G17845, FKF1, AT5G66950, AT3G09440, ACS2, P4H2, RAB7A, AT2G38240, AT2G27790, AT4G32780, AT1G30740, BTI2, DUF6, AT3G13010, AT3G26616, AT5G24316, AT3G15890, URO, AT3G45990, AT3G49820, BNS,
AT3G17152, AT1G53430, AT1G28760, CESA6, AT5G62820, AT4G30820, OTP86, PP2-A7, BOR1, TOP1ALPHA, AT2G44930, emb2726, CRLK2, GSL09, AT3G62270, AT5G11500, FtsHi1, AT5G48650, AT4G39985, AT1G52350, AT3G01690, DMP2, AT2G36916, AT3G50800, AT1G44020,
AT4G02630, AT1G48980, AT5G08340, EVE1, cPT9, AT4G19670, FDM2, LTL1, AT3G51720, ALDH3H1, ELF8, AT1G64920, ILP1, AT1G29965, SSL1, AT1G25230, AT5G14860, AT4G00305, AT1G14600, AT2G36140, PERK1, AT4G23120, CK1, SLT1, QUL2,
GRIK2, AT1G15760, WRKY21, AT5G45540, AT1G14820, AT2G16880, AT2G31210, AT2G21920, MIR166e, AT5G38310, AT5G37530, AT3G49950, COR27, AtVEX1, FHL, PHYLLO, OFP2, AT3G04545, AT4G19370, DSEL, AT2G21195, PSAD-1, AT5G16870, SWC2, AT1G18810,
AT3G57970, scpl47, AT3G17950, IMB1, CSLA02, ACA2, CRK14, AT3G62070, AT2G26190, CW9, AT2G36550, MOB1-like, AT1G32020, AT5G46170, AT1G07480, AT5G35160, AT3G15260, HSP91, LBD15, NDPK3, YUC4, SYP23, AT1G75295, AT3G01750, AT4G22060,
KICP-02, AT2G45380, AT1G57540, ZIGA4, ZML1, EB1a, AT5G43960, GPK1, XTH18, AT2G13295, AT1G05805, ATG12A, AT5G07030, AT4G39810, AT5G36200, AT3G20966, AT1G60890, NFU3, AT3G25210, AT1G68330, DGK3, AT5G50012, GLK2, ARFB1A, ADF5,
SPA1, PIS2, PIRL6, scpl39, AT3G60810, AT1G16310, AT4G36590, AT5G03380, AT4G13505, PP2-A1, AGL21, AT5G23370, MT2A, CPK13, IQD12, AT4G25330, AT2G02170, AT4G18930, COBL7, AT1G06440, AT3G13930, DIC2, AT5G45360, AT1G02710, PDF2.1,
AT1G44740, PRL1, AT2G27650, AT4G39230, AT5G41050, AT3G15980, APG7, ILL1, AT1G50060, STH, AT3G61790, AT4G25770, RD21A, NF-YC7, AT3G56510, AT4G14360, PAPS3, AT3G60750, ACA10, PP2CA, AT4G12670, AT3G23685, AT1G78200, AT5G03870, SDRB,
AT3G23690, UGT74F1, AT3G06019, RPB5E, AT2G18630, AT5G55440, AT1G16170, PPa1, NIK3, CDC20.4, AT2G35360, AT3G61111, AT4G11211, REM22, AT3G50030, AT5G25360, AT2G23118, XTH10, AT1G63960, LOX4, AT5G15265, AGL6, AT2G33400, NAC050, AT2G03933,
AT1G32600, AT2G40260, AT2G39850, XPB1, AT3G09505, SUC2, AT3G53070, AT3G62080, scpl6, ARABIDILLO-2, AT5G14495, KUP9, AT5G24390, AT5G43260, AT5G57720, AT2G31940, KCO3, AT2G04090, AT1G80000, AT2G25570, AT2G12557, AT1G34575, AT5G07330, VIM5, NAC074,
DIR1, MIR169k, AT1G27461, AT5G65000, AT5G62260, AT5G23240, AT4G01593, PUB17, PRS, AT3G01450, AT3G20155, AT1G50660, PSB27, AFB5, AT5G54950, AT5G47260, AT4G15242, AT3G05410, GSTF10, AT2G18670, BPM3, CSD1, AT5G53410, AT1G05060, AT2G36570,
AT5G49040, MYB30, GATA27, AT5G09345, ACHT4, NUDT18, MAPKKK14, AT2G40240, UGT71C3, EDA11, AT1G21400, AT4G15670, ELIP2, ACI1, SCRL14, AT5G05790, AT4G35510, AT2G18140, AT3G51980, AT4G02160, AT5G37220, AT5G42860, AT2G32310, AT1G16760, APC2,
AT3G22723, AT3G61660, BRCC36A, AT3G53770, EDA7, AGL14, RAD4, AT5G36190, AT2G47020, HSF4, PEI1, MEE9, AT2G32000, ABCG15, FDM1, AT1G45010, SWEET4, NPGR2, ATPMEPCRD, AT2G19400, MYB113, AT4G17998, AT1G11175, RCI2B, AT1G68810,
GRF2, ALL1, GEX1, AT3G09340, AT3G56130, ATM1, AT1G66720, AT1G73120, AT1G04880, AT2G07110, AT5G67140, AT5G60730, AT3G47050, AT2G42360, AT1G70950, RPS6, AT1G68935, BB, AT1G59790, AT5G26912, SPL15, AT3G15870, PRK, AT2G44360, AT1G51970,
AT2G27500, WRKY30, TRM12, AT1G07710, SNAP33, GDU6, TOC132, AT4G00270, AT2G16250, PRP39, MCA1, CCP3, AT4G27350, AT2G15270, AT3G60680, AT5G06810, PME1, HBP1, ATSAC1, AT2G45300, ATTPS6, AT1G77040, NRPD2B, AT2G32275, AT3G21410

Family: C2C2dof
GEO sample: GSM1925204
